Organism: Homo sapiens
Source: miEAA, miRTarBase mature

microRNAs (7):
- hsa-let-7a-3p
- hsa-miR-16-5p
- hsa-miR-186-5p
- hsa-miR-22-3p
- hsa-miR-455-3p
- hsa-miR-652-3p
- hsa-miR-92a-3p

microRNA set: BTF3
